osteogenesis imperfecta type 12
Danio rerio, Alliance of Genome Resources disease annotations

An osteogenesis imperfecta that has material basis in mutation in the SP7 gene on chromosome 12q13.

Identifier: DOID:0110348
Synonyms: OI12; OI, TYPE XII; Osteogenesis Imperfecta, Type XII
Parent terms: is a autosomal recessive disease; is a osteogenesis imperfecta
Evidence codes: IEA electronic annotation

Associated genes (1):
- sp7 (Sp7 transcription factor): implicated via orthology, IEA based on SP7 (Hsa)
